Ceratotherium simum cottoni: curated Gene Ontology annotations
Source: UniProt-GOA
Evidence codes: ISS sequence or structural similarity

extracellular exosome (cellular component, GO:0070062)
- APOE (Apolipoprotein E): located in, ISS

extracellular region (cellular component, GO:0005576)
- APOE: located in, ISS

extracellular vesicle (cellular component, GO:1903561)
- APOE: located in, ISS

multivesicular body, internal vesicle (cellular component, GO:0097487)
- APOE: located in, ISS

melanosome organization (biological process, GO:0032438)
- APOE: involved in, ISS
